Organism: Homo sapiens
Source: KEA3, ARCHS4.coexp library
Content: genes co-expressed with the kinase across public RNA-seq samples

Co-expressed genes (300):
ABCC6P1, ACCSL, ACTL8, ADAD1, AK4, AK6, ARB2BP, ARMC2, ASF1A, ASS1P11, ATP5F1C, AURKA, BAG4, BCL2L10, BMP15, BOD1, BRIX1, BTG4, BZW1, CACYBP, CCDC15, CCDC59, CCNB1, CCNC, CCT8,
CCZ1, CDC123, CDCA2, CDK7P1, CENPS-CORT, CENPW, CFAP58, CHEK1, CKS1B, CKS2, CNBD1, CNIH4, COPS8, COX6A1, CRIPTO, CUL5, CYCS, CYP2C60P, DCAF13, DCDC2, DDX10, DEPDC7, DLGAP5, DMRTB1, DNAJA1,
DNMT1, DPM1, DPPA3, DPPA3P2, DPPA5, DPY30, EBLN1, EEF1E1, EIF1AX, EIF2S1, EIF2S3, EIF3M, EIF4A3P1, EIF4E, ENY2, ESCO2, ESRP1, ETFA, EXOSC3, EXOSC7, EXOSC8, FAM13A, FAM220A, FAM228A, FIGLA,
FKBP3, FUCA1P1, GABRR3, GDF9, GEMIN5, GGCT, GINS2, GMNN, GNA14, GPR39, GSKIP, GTF2A1L, GTF2A2, GTF2F2, GTSF1, H1-1, H1-8, H2AZ1, HENMT1, HMMR, HNRNPA1P8, HPF1, HSF2BP, HSPE1, HSPE1-MOB4,
HYLS1, IDH1, IER3IP1, IGHEP1, ILF2, IQUB, IWS1, IZUMO1R, KHDC3L, KIF20B, KPNA7, LDHB, LSM12, LSM3, LSM5, MAD2L1, MAGOH, MDH1, MELK, MICAL2, MIS18A, MKRN6P, MMADHC, MORF4L1, MOS,
MOSPD1, MRPL13, MRPL15, MRPL18, MRPL22, MRPL32, MRPL39, MRPL47, MRPL50, MRPS18C, MSH2, MSRA, MTCO1P43, NAA11, NAE1, NCAPD2P1, NDUFAB1, NDUFAF4, NDUFV2, NIP7, NLRP11, NLRP13, NLRP4, NLRP9, NME1,
NOC3L, NOP10, NOP16, NPM1, NR6A1, NUDCD1, NUDT5, NUP35, NUP37, OIP5, OOEP, OOSP1, OOSP2, OR1E2, OR1N1, OR51A8P, OR8G3, OR8G5, OSTC, OTX2, PABPN1L, PAIP1, PAK1IP1, PARL, PARPBP,
PCNA, PCP4L1, PDCD5, PDE8B, PDHB, PFDN4, PHEX, PKD1L3, PLEK2, POLB, POLR3G, POMP, PRDX1, PRDX3, PRELID2, PROSER1, PRPF40A, PSMA1, PSMA2, PSMA3, PSMA4, PSMA5, PSMA6, PSMB1, PSMB2,
PSMB5, PSMD12, PSMD14, PTTG1, PWP1, RAD51AP1, RAMAC, RAN, RARS1, RBM46, RBMX2, REC114, REXO2, RIIAD1, RIOK1, RNF34, RPF2, RPL23AP68, RPL26L1, RPL39L, RPP30, RSL1D1, SARNP, SASS6, SAXO1,
SDAD1, SDHD, SF3A3, SF3B6, SH2D4A, SINHCAF, SKP1, SKP2, SLC25A5, SLC6A21P, SLC6A5, SLIRP, SNRPC, SNRPD1, SNRPD3, SNRPE, SNRPF, SNRPG, SOHLH2, SPDL1, SPDYC, SRP9, SSB, SSBP1, SSU72L3,
SUMO1, SUMO2, SUPT20HL2, SVOPL, SYCP2, TAX1BP1, TBCA, TBPL1, TCL1A, TECTA, TERF1, TIMCC, TIMM17A, TIMM8A, TMEM14B, TOMM5, TPRXL, TRIAP1, TRIM77, TRIM77BP, TRMT10C, TRMT112, TUBB7P, TUBB8, TUBB8B,
TUBB8P10, TUBB8P4, TUBB8P6, TUBB8P7, TUBB8P8, TUBB8P9, TUBBP5, TXNDC17, TXNDC9, UBE2N, UBE2Q2, UBE2T, UBE2V2, UNC13C, VRK1, WEE2, ZAR1, ZAR1L, ZC2HC1B, ZFP42, ZNF215, ZNF840P, ZP2, ZP3, ZP4

Kinase: CDK7 (cyclin dependent kinase 7)
